SP3 (Sp3 transcription factor)
Homo sapiens, ChEA3 tissue library, endocrine glands

Content: genes co-expressed with the factor in samples of this tissue

Co-expressed genes (300):
WAPL, CNOT1, DHX8, INO80D, DIS3, CRNKL1, ZHX1, FBXL3, SPAG9, BTBD7, GOLGA4, PIK3R4, TASOR2, SMCHD1, TCF20, FAT4, MON2, RIF1, ANKRD27, SETX, RYK, ZNF782, DMXL1, SCAF8, DENND4C,
HECTD1, APAF1, PPP6R3, TBL1XR1, EPAS1, ATP11B, PCM1, RELCH, RP11-15J10.8, DYNC1H1, MARCHF7, TMEM65, PALS1, CEP350, KMT5B, CAPN7, ZZZ3, RANBP2, IQGAP1, TFPI, TRRAP, LNPEP, UBE3A, USP24, DYRK1A,
BIRC6, TMEM64, PLSCR1, SLK, ALMS1, PUM2, KDM4C, MDN1, RABGAP1, UGT8, CDK13, MCL1, CDK14, TRAPPC10, COPA, FNTA, ZNF148, XPO4, ATXN1, MIER3, ZFYVE9, LRP6, PPP4R1, ZBTB24, POLR2M,
DHX15, MATR3, RBM26, VHL, RBM33, PIK3C2A, DIDO1, FNDC3A, SMG1, RELL1, DDX31, MAP3K4, OGT, ZNF644, GPD2, FCHO2, PRKCI, TRA2B, KLC1, KMT2C, RP11-536C10.3, EPPIN, SNTB2, FER, TPR,
MFHAS1, NR3C1, RBFOX2, KDM6A, DNAJC10, HERC1, TRIP12, SACK1B, MED13L, FHIP2A, ZNF808, DPY19L2P1, CHD8, NR3C2, ARID1B, WDFY3, FMR1, SYNJ1, TMPPE, FHIP1A, PFKFB2, USP9X, ZBTB26, NUP98, MAPK8,
OMG, VPS13D, ESYT2, PAIP1, CUBN, TMTC2, UBR3, SLC7A6, DDX17, VEZF1, LRRC7, DNAJC3, CEP192, TASP1, CPSF6, BDP1, ADD3, POLA1, ERBIN, TIFA, NOTCH2, UBAP1L, H2AZ2, ZNF214, DLG1,
GGNBP2, LIMK2, ZNF460, RNF169, USP34, CDKL2, FNDC3B, LRIG1, HNRNPU, TP53BP1, ARHGAP5, XPO1, GLIS3, TMEM14EP, SPCS3, GFPT1, SF3B1, PDS5A, LAMC1, RALGAPA1, HIPK3, HNRNPLL, PTAR1, NCKAP1, BMS1P17,
RP1-179N16.3, AKR1B15, ZNF132, SMAD4, ZDHHC20, SH3RF1, PPP2R5A, RP11-476C8.2, ZNF17, SYNCRIP, CEP70, NRBF2P5, BLTP1, JMJD1C, ATE1, SOS2, KMT2A, REST, SMAD2, VPS13C, LRGUK, GPR52, SON, HECTD4, LONRF1,
EXOC8, SMG1P3, RSBN1L, MTMR3, BCLAF1, ZNF678, SLC68A2P, PTPRJ, LYST, HIPK1, FZD6, SASH1, GPBP1L1, CAPRIN1, FRYL, ZNF772, HBP1, BTBD1, UTRN, NRDC, KDM7A, LIFR, PGAP1, RALGAPA2, KPNA1,
HMGB3P14, DOP1A, CLIP4, PKN2, STT3B, GRHL2, CREBBP, FAM199X, PRTG, AHCTF1, ZNF507, SYNE2, ZNF146, AC024560.3, DDX18P1, MAN2B2, THADA, SLC4A4, MTR, RAPH1, UBN2, IGFL4, ARHGEF34P, SLC11A2, WWC2,
TET2, SEL1L, BICRAL, RP11-484L7.2, LCLAT1, TRDMT1, SETBP1, CDR2, AC007000.10, LARP1B, ANKRD17, SNRK, ERCC6, HIVEP2, AFDN, ADAM32, DOCK1, PRDM10, NBPF8, ZDHHC2, PPP4R3A, DOCK11, EIF4B, ZNF84, TOGARAM1,
SGMS2, NECTIN3, ELF2, YEATS2, RP11-677M14.6, DENND1B, TNPO1, EEF2, FOXO3, TCF12, ZKSCAN8, REV3L, ZNF41, MYO9A, BCL2, SBF1, NONOP2, PIKFYVE, MPDZ, VEZT, AC003989.4, ZNF398, FAM8A1, SHOC2, SP1
